RUNX2 (RUNX family transcription factor 2)
Homo sapiens, ChEA3 tissue library, skin

Content: genes co-expressed with the factor in samples of this tissue

Co-expressed genes (300):
ZEB1, GXYLT2, RP11-312P21.2, SIGLEC30P, RPLP0P2, NCAM1, LRRC15, COL10A1, LILRA2, TMEM263, ATP6V0D2, FOXP1, EPYC, SAR1A, DPYSL2, HRK, AC007742.3, ELOCP26, LYL1, C6orf62, OR52E3P, RPL3P1, PRXL2C, PLXDC1, WBP1LP10,
CTTN, ARID5B, SGCB, TWSG1, FKBP1C, RPS16P9, AMPH, DAB2, OLFML2B, RP11-288E14.2, MTND4LP17, RP11-64K7.1, CAPZA1, CCDC27, GBP7, GLRXP3, FTLP3, SNX5P1, FOXL2NB, PRRX1, CALU, KCNA7, ASAP1, RAB23, KDELR3,
IAPP, EEF1A1P8, RP11-439L8.2, BNC2, RUNX1T1, IFITM2, ST6GAL2, PIP4K2A, GAPDHP72, SLC25A5P1, SEC22B, RPL15P18, SEC31A, MMP11, RP11-229P13.2, GAPDHP73, RP11-113D6.10, NPM1P34, RP3-344J20.3, RP11-100E13.3, LILRA6, SCN3B, CTC-543D15.1, GAPDHP21, RP11-330L19.2,
PCDHGC4, RSU1, BICC1, ARF4, ZDHHC8BP, RP11-207F8.1, PCDHB13, ZNF70, FAP, RP11-762I7.5, RP11-9D8.1, EEF1A1P28, CYP3A43, PDE7B, USP9YP26, PSME2P2, RP11-466F5.6, ZNF490, EEF1GP1, AAK1, SLC41A2, CCDC158, PEAK3, RWDD2B, ANTXR1,
ZNF969P, ADRA1A, LIX1L, CYP17A1, ADAM12, FTLP2, RP11-553P9.1, SRGAP1, RPL21P127, RPL15P20, RPL5P17, AC063976.7, POLN, EEF1A1P22, RPL3P5, PMP22, BCL2L15, EEF1A1P25, NPM1P42, EEF1A1P19, PROSER3, RPL21P7, YWHAZP2, GLT8D2, SRPRB,
MARCKSL1P2, TOR1AIP2, PPP3CA, CRTAM, RPL7P6, MGST3, KCTD19, RP11-58E21.1, RPL3P8, ACTG1P11, ACTG1P2, NDUFA5P2, CCN4, UGDH, EEF1A1P14, CHP1, FAM114A1, SNAI2, SVOP, CD44, RPL21P11, DMBT1L1, ACTBP1, LRRC74B, RP11-208P4.1,
SRSF6, SRP14, GOLIM4, WBP2NL, TLK1, CYP20A1, RPL21P129, CDH7, SLC5A5, RP11-73B8.1, TCAM1P, AC005176.2, RPS6P20, KCNK3, RP11-153I24.5, MRPS36P1, TAPBP, PXK, AC156455.2, GAPDHP71, RP11-15G8.1, GAPDHP61, TLR10, GAPDHP69, A1BG,
FHAD1, TRABD2A, HSP90AA6P, ANXA2P1, ACTG1P19, RPL3P7, ATP1A4, TTC16, PDGFRA, ARHGAP1, CTD-2542C24.2, ACTBP9, RP11-169K16.8, RP11-662I13.1, GOLM2, AXL, OTUD6A, IGKV2D-23, TMSB4XP4, SMYD3, ACTBP7, RP11-266I3.1, AC110926.4, SPCS2P4, LSM12,
GAPDHP65, DOCK8-AS1, SHISAL1, RP11-114H7.1, SLAMF6, ZNF835, BROX, SLC28A2, AC018738.2, MKRN9P, NUGGC, RP11-111F16.2, RPL7P47, NPHP1, FUT8, TTC39C, RP11-566K19.12, GSTT4, DYNLT3, LUM, DSEL, EEF1A1P36, RP11-362F19.2, EEF1AKMT3, TSLIG1,
CYP8B1, MEIS1, RP11-267J23.1, TMEM191C, MAPK1IP1L, RP13-461N9.2, PPP2R5C, MOGAT3, IFT22, LGI1, CIROZ, NLRP12, MYT1L, SPIB, TSPYL1, TMEM78, RP11-85G20.2, CACYBPP2, CFAP97D1, IGHV1OR16-3, IYD, WBP1LP5, RAP2B, AC018463.5, AC006386.1,
AC012005.1, FUT6, PTP4A2, CD300LG, RP1-296G17.3, GAPDHP23, CRYBB2P1, DNAJC22, PDGFC, RIPPLY3, MLLT3, RP11-12M9.4, SIGLEC11, SLC22A11, MTRNR2L9, LA16C-431H6.6, SLC26A8, AP003385.2, ACTBP2, PDE4C, CYCSP17, RP1-34L19.1, PTGES3L, SLC36A2, ADAMTS7P4,
BANF1P3, DNAJC3, GAPDHP38, RP4-725G10.3, TSC22D2, NHSL2, C1orf167, RP11-179A10.3, GAPDHP64, ACOXL, OR52S1P, EEF1A1P2, ANXA2P3, SIGLEC8, RNF24, RP11-100N21.1, CACUL1, RP1-232L24.4, SPOCK1, CDH23, RP11-483G21.3, TCF23, RP11-648O15.1, TDO2, PSPN
